negative regulation of miRNA transcription
Sus scrofa, Gene Ontology annotations

Any process that stops, prevents or reduces the frequency, rate or extent of microRNA (miRNA) gene transcription.

Identifier: GO:1902894
Synonyms: down regulation of pri-miRNA transcription from RNA polymerase II promoter; down-regulation of pri-miRNA transcription from RNA polymerase II promoter; downregulation of pri-miRNA transcription from RNA polymerase II promoter; negative regulation of microRNA gene transcription; negative regulation of miRNA gene transcription; negative regulation of pri-miRNA transcription by RNA polymerase II
Parent terms: is a negative regulation of DNA-templated transcription; is a regulation of miRNA transcription; is a negative regulation of miRNA metabolic process
Regulates: negatively regulates miRNA transcription
Aspect: biological process
Evidence codes: IEA electronic annotation

Genes annotated directly: involved in, IEA (18):
RELA NCOR2 PPARA RARA ZNF512B NFATC3 SRF TGFB1 HIF1A PPARD TWIST1 NCOR1 SOX9 PDGFB HDAC4 NFATC4 NFIB ESR1
